# PRTG

Organism: Homo sapiens
Source: miEAA, NPInter mature

microRNAs (63):
hsa-miR-302c-3p hsa-miR-543 hsa-miR-130a-3p hsa-miR-195-3p hsa-miR-320c hsa-miR-181a-3p hsa-miR-4465 hsa-miR-424-3p hsa-miR-4262 hsa-miR-98-5p hsa-miR-26a-2-3p hsa-miR-4500 hsa-miR-3163 hsa-miR-196a-3p hsa-miR-494-3p hsa-miR-211-5p hsa-miR-181c-3p hsa-miR-4319 hsa-miR-23b-3p hsa-miR-125b-2-3p hsa-miR-26b-3p hsa-miR-4276 hsa-miR-340-3p hsa-miR-3173-3p hsa-miR-4429
hsa-miR-15a-3p hsa-miR-125b-1-3p hsa-miR-16-1-3p hsa-miR-181b-5p hsa-miR-124-3p hsa-miR-107 hsa-miR-196b-3p hsa-miR-125a-3p hsa-miR-331-3p hsa-miR-23a-3p hsa-miR-320d hsa-miR-320b hsa-miR-5688 hsa-miR-339-3p hsa-miR-202-3p hsa-miR-1297 hsa-miR-181d-5p hsa-miR-199a-3p hsa-miR-382-3p hsa-miR-497-3p hsa-miR-23c hsa-miR-495-3p hsa-miR-628-3p hsa-miR-708-3p hsa-miR-204-5p
hsa-miR-10b-3p hsa-miR-28-3p hsa-miR-4458 hsa-miR-103a-2-5p hsa-miR-200a-3p hsa-miR-320a-3p hsa-miR-199b-3p hsa-miR-6838-5p hsa-miR-15b-3p hsa-miR-3139 hsa-miR-141-3p hsa-miR-488-3p hsa-miR-10a-3p
